Transcription factor: Elf5 (E74-like factor 5)
Species: Mus musculus
Database: TFLink, small-scale evidence

Targets (2):
- Stat5a (signal transducer and activator of transcription 5A): chromatin immunoprecipitation assay, inferred by curator [GTRD, TRRUST]; PMID 19269284, 29087512, 27924024
- Ccnd2 (cyclin D2): chromatin immunoprecipitation assay, inferred by curator [GTRD, TRRUST]; PMID 29087512, 27924024, 20831799
